Organism: Mus musculus
Source: Alliance of Genome Resources curated wild-type expression
Aspect: anatomical structure

Genes expressed here (251):
- Adcy3: (TS28, RNA in situ) PMID:16615126
- Bcl11b: (TS28, immunohistochemistry) PMID:24154525; (TS26, RNA in situ) PMID:15465497; 1 more
- Cul5: (TS26, knock-in reporter) PMID:30269386; (TS27, knock-in reporter) PMID:30269386; 1 more
- Sebox: (TS28, RNA in situ) PMID:10922053
- Rtn4r: (TS28, RNA in situ) PMID:14664809
- Prkaca: (TS28, RNA in situ) PMID:2619996
- Foxp1 (forkhead box P1): (TS28, RNA in situ) PMID:14980377
- Foxo6 (forkhead box O6): (TS28, RNA in situ) PMID:16326148; (TS28, RNA in situ) PMID:12857750
- Hip1r: (TS28, RNA in situ) PMID:24712472
- Pikfyve: (TS28, RNA in situ) PMID:15018809
- Amigo1 (adhesion molecule with Ig like domain 1): (TS28, RNA in situ) PMID:12629050
- Wfs1: (TS27, RNA in situ) PMID:24694561
- Kcnip2: (TS28, RNA in situ) PMID:16112838
- Chl1 (cell adhesion molecule L1-like): (TS28, RNA in situ) PMID:10103075
- Sorcs2: (TS27, RNA in situ) PMID:24715575; (TS28, RNA in situ) PMID:24715575
- Stau1: (TS28, immunohistochemistry) PMID:23821644
- Camk1d: (TS27, RNA in situ) PMID:17056143; (TS26, RNA in situ) PMID:17056143
- Ptprk: (TS28, RNA in situ) PMID:9510027
- Chrd: (TS28, RNA in situ) PMID:10767089
- Kndc1: (TS28, immunohistochemistry) PMID:17984326
- Galnt17: (TS28, RNA in situ) PMID:7808217
- Kmt5b: (TS27, RNA in situ) PMID:36897941
- Mtmr2: (TS28, RNA in situ) PMID:12045210
- Zcchc18: (TS28, RNA in situ) PMID:15939374
- Kirrel1: (TS28, immunohistochemistry) PMID:16874800
- Rgs14: (TS28, immunohistochemistry) PMID:29571919
- Kcnip1: (TS28, RNA in situ) PMID:16112838
- Lhx9 (LIM homeobox protein 9): (TS28, RNA in situ) PMID:10330499
- Atrnl1: (TS28, RNA in situ) PMID:14531729
- Tenm1 (teneurin transmembrane protein 1): (TS28, RNA in situ) PMID:12915301
- Homer3: (TS28, RNA in situ) PMID:32070057
- Spon1: (TS28, RNA in situ) PMID:10409509
- Bmi1: (TS28, RNA in situ) PMID:16786585
- Rgma: (TS28, RNA in situ) PMID:23457482
- Neurog3: (TS28, immunohistochemistry) PMID:20235092; (TS28, RNA in situ) PMID:20235092
- Tenm2: (TS28, immunohistochemistry) PMID:12915301; (TS28, RNA in situ) PMID:12915301; 1 more
- Chd2: (TS28, RNA in situ) PMID:30277262
- Hcn2: (TS28, immunohistochemistry) PMID:25761792
- Apc2: (TS28, RNA in situ) PMID:15018807
- Nefh: (TS28, RNA in situ) PMID:7720210
- Lhx2: (TS28, RNA in situ) PMID:10330499
- Usp8: (TS27, immunohistochemistry) PMID:20633544
- Inka2: (TS28, knock-in reporter) PMID:36301793
- Lncenc1 (long non-coding RNA, embryonic stem cells expressed 1): (TS28, knock-in reporter) PMID:26034286
- Dclk1: (TS28, RNA in situ) PMID:33485913
- Upf3a: (TS28, immunohistochemistry) PMID:23821644
- Sh3gl2: (TS28, RNA in situ) PMID:10816441
- Nme1: (TS28, immunohistochemistry) PMID:17033939; (TS27, RNA in situ) PMID:17033939
- Pitpnc1: (TS28, RNA in situ) PMID:12562526
- Gzmk: (TS28, RNA in situ) PMID:10407175
- Prkar1a: (TS28, RNA in situ) PMID:2619996
- Sorcs1 (sortilin-related VPS10 domain containing receptor 1): (TS28, RNA in situ) PMID:18315530
- Adcy9: (TS28, RNA in situ) PMID:16615126
- Plxna2: (TS28, RNA in situ) PMID:11241833; (TS27, RNA in situ) PMID:11241833
- Camk1g: (TS26, RNA in situ) PMID:17056143; (TS27, RNA in situ) PMID:17056143
- Sil1: (TS28, immunohistochemistry) PMID:16282978
- Trpc4: (TS28, RNA in situ) PMID:31787886; (TS28, RNA in situ) PMID:17345099; 1 more
- Prdm8: (TS28, RNA in situ) PMID:19050759
- Hcn4: (TS28, immunohistochemistry) PMID:25761792
- Unc5d: (TS28, RNA in situ) PMID:23457482
- Frs2: (TS28, RNA in situ) PMID:19187780; (TS26, RNA in situ) PMID:15094036; 1 more
- Clmp: (TS28, RNA in situ) PMID:33408624
- Prkacb: (TS28, RNA in situ) PMID:2619996
- Robo1: (TS28, RNA in situ) PMID:24952961
- Ncs1: (TS28, RNA in situ) PMID:9030700
- Plxna3: (TS27, RNA in situ) PMID:11241833; (TS28, RNA in situ) PMID:11241833
- Lynx1: (TS28, RNA in situ) PMID:16236524
- Ring1: (TS28, RNA in situ) PMID:16786585
- Kirrel3: (TS28, immunohistochemistry) PMID:16874800
- Tspan5: (TS27, RNA in situ) PMID:11472858; (TS28, RNA in situ) PMID:11472858
- Adcy2: (TS28, RNA in situ) PMID:16615126
- Adgrl2: (TS27, RNA in situ) PMID:38713721
- Slk: (TS28, immunohistochemistry) PMID:12480135
- Tspyl2: (TS28, immunohistochemistry) PMID:16374801
- Ptgs2os2: (TS28, knock-in reporter) PMID:26034286
- Scg5: (TS28, RNA in situ) PMID:7824189
- Adcy6 (adenylate cyclase 6): (TS28, RNA in situ) PMID:16615126
- Rai1: (TS28, knock-in reporter) PMID:17517686
- Disc1: (TS28, RNA in situ) PMID:14960334; (TS28, immunohistochemistry) PMID:18620078; 1 more
- Wnk1: (TS28, RNA in situ) PMID:23451271
- 2510002D24Rik: (TS27, RNA in situ) PMID:29571919; (TS28, knock-in reporter) PMID:29571919; 2 more
- Prkn: (TS28, immunohistochemistry) PMID:11675120
- Rbfox3: (TS28, immunohistochemistry) PMID:18651664; (TS28, immunohistochemistry) PMID:26378518
- Socs2: (TS28, RNA in situ) PMID:10867663; (TS27, RNA in situ) PMID:10867663
- Mbd5: (TS28, knock-in reporter) PMID:25001218
- Nr2c2: (TS28, RNA in situ) PMID:9006963
- Fam124b: (TS28, immunohistochemistry) PMID:23285124
- Hdac1: (TS28, immunohistochemistry) PMID:18651664
- Negr1: (TS27, RNA in situ) PMID:34599206; (TS28, RNA in situ) PMID:34599206
- Pip4k2c: (TS28, RNA in situ) PMID:15018809
- Gad1: (TS28, immunohistochemistry) PMID:27713499
- Syngr1: (TS28, RNA in situ) PMID:9760194
- Avpr1b: (TS28, RNA in situ) PMID:31787886; (TS28, knock-in reporter) PMID:31787886
- Tet2 (tet methylcytosine dioxygenase 2): (TS28, immunohistochemistry) PMID:26378518
- Homer1 (homer scaffolding protein 1): (TS28, RNA in situ) PMID:32070057
- Pip5k1a: (TS28, RNA in situ) PMID:15018809
- Tiam2: (TS28, RNA in situ) PMID:11900975; (TS28, RNA in situ) PMID:24952961
- Arf1: (TS28, immunohistochemistry) PMID:38227057
- Tnk2: (TS27, RNA in situ) PMID:16750431; (TS28, RNA in situ) PMID:16750431; 1 more
- Manf (mesencephalic astrocyte-derived neurotrophic factor): (TS28, immunohistochemistry) PMID:18718866; (TS28, RNA in situ) PMID:18718866
- Nr3c2: (TS28, immunohistochemistry) PMID:11338179; (TS28, RNA in situ) PMID:24952961; 1 more
- Gfra4: (TS28, RNA in situ) PMID:10958791
- Cep295nl: (TS28, RNA in situ) PMID:16985004
- Fkbp15: (TS28, RNA in situ) PMID:16756961
- Asic1: (TS28, RNA in situ) PMID:9037075
- Sh3gl3: (TS28, RNA in situ) PMID:10816441
- Tnmd: (TS28, RNA in situ) PMID:11357195
- Vps35 (VPS35 retromer complex component): (TS28, knock-in reporter) PMID:23259059
- Slc17a7: (TS28, immunohistochemistry) PMID:27713499
- Macrod2: (TS27, immunohistochemistry) PMID:30227424; (TS28, immunohistochemistry) PMID:30227424
- Mirlet7d: (TS27, RNA in situ) PMID:31653921
- Adgrl1: (TS27, RNA in situ) PMID:38713721
- Ablim3: (TS28, RNA in situ) PMID:17194709
- Spire1: (TS28, RNA in situ) PMID:15053972
- Dkk3: (TS28, RNA in situ) PMID:15527894
- Pag1: (TS28, RNA in situ) PMID:21915273
- Pafah1b1: (TS28, RNA in situ) PMID:22522921
- Arhgap8: (TS28, immunohistochemistry) PMID:41862576
- Stx12: (TS26, immunohistochemistry) PMID:12172780; (TS28, immunohistochemistry) PMID:12172780
- Nsdhl (NAD(P) dependent steroid dehydrogenase-like): (TS28, immunohistochemistry) PMID:21129721
- Pitpnm2: (TS28, RNA in situ) PMID:12562526
- Otud6b (OTU domain containing 6B): (TS28, knock-in reporter) PMID:28343629
- Gpr12: (TS28, RNA in situ) PMID:12574419
- Epha5: (TS28, RNA in situ) PMID:9221918; (TS28, knock-in reporter) PMID:19326470; 1 more
- Pvalb: (TS28, immunohistochemistry) PMID:29184203; (TS28, immunohistochemistry) PMID:25761792; 2 more
- Frs3: (TS26, RNA in situ) PMID:15094036
- Ercc3: (TS27, RNA in situ) PMID:7805288
- Snx3: (TS28, RNA in situ) PMID:20817026; (TS26, RNA in situ) PMID:20817026
- Ptprg: (TS28, knock-in reporter) PMID:16782895
- Ptprd: (TS28, RNA in situ) PMID:9784606; (TS27, RNA in situ) PMID:27026654; 1 more
- 4933409K07Rik: (TS28, RNA in situ) PMID:16901643
- Upf3b: (TS28, immunohistochemistry) PMID:23821644
- Kit: (TS28, RNA in situ) PMID:1811937
- Hspa5: (TS28, immunohistochemistry) PMID:16282978
- Ina: (TS27, RNA in situ) PMID:7720210; (TS28, RNA in situ) PMID:7720210
- Pip4k2b: (TS28, RNA in situ) PMID:15018809
- Kcnip4: (TS28, RNA in situ) PMID:16112838
- Ostf1: (TS28, knock-in reporter) PMID:28936620
- Adam11: (TS28, RNA in situ) PMID:12088751
- Efhd2: (TS28, knock-in reporter) PMID:25133820
- Bsg: (TS28, RNA in situ) PMID:9572580; (TS28, immunohistochemistry) PMID:18456655
- Ippk: (TS28, knock-in reporter) PMID:15939868
- Rtn4rl1 (reticulon 4 receptor-like 1): (TS28, RNA in situ) PMID:14664809
- Serpinb6a: (TS27, RNA in situ) PMID:9875564
- Pmm1: (TS28, immunohistochemistry) PMID:16115222
- Cdh10: (TS28, RNA in situ) PMID:21862448
- Homer2: (TS28, RNA in situ) PMID:32070057; (TS28, immunohistochemistry) PMID:32070057
- Chd5: (TS26, immunohistochemistry) PMID:24120991
- Cyfip1: (TS28, immunohistochemistry) PMID:31853374
- Adgrl3: (TS27, RNA in situ) PMID:38713721
- Unc5c: (TS28, RNA in situ) PMID:23457482
- H13: (TS28, RNA in situ) PMID:12972007
- Prkar2b: (TS28, RNA in situ) PMID:2619996
- Cbx7: (TS28, RNA in situ) PMID:16786585
- Atxn7: (TS28, immunohistochemistry) PMID:12039035
- Sh3gl1: (TS28, RNA in situ) PMID:10816441
- Tmeff1: (TS28, RNA in situ) PMID:11025219
- Gpr26: (TS28, RNA in situ) PMID:17363172
- Pitpnm1: (TS28, RNA in situ) PMID:12562526
- Cited1: (TS28, RNA in situ) PMID:17047318
- B4galt2: (TS28, RNA in situ) PMID:11145975
- Ablim2: (TS28, RNA in situ) PMID:17194709
- Unc5b: (TS28, RNA in situ) PMID:23457482
- Slc8a1: (TS28, RNA in situ) PMID:11544089
- Tmem50b: (TS28, RNA in situ) PMID:18541381
- Pmm2: (TS28, immunohistochemistry) PMID:16115222
- Fstl1 (follistatin-like 1): (TS27, RNA in situ) PMID:19595790; (TS28, RNA in situ) PMID:19595790
- Gfap: (TS28, immunohistochemistry) PMID:27713499
- Rgmb: (TS28, RNA in situ) PMID:23457482
- Prune1: (TS27, RNA in situ) PMID:17033939; (TS28, immunohistochemistry) PMID:17033939
- Ophn1: (TS28, RNA in situ) PMID:12932438
- Inpp5f: (TS28, RNA in situ) PMID:21424340
- Zdhhc2: (TS28, RNA in situ) PMID:21862448
- Nek6: (TS28, RNA in situ) PMID:11744387
- L1cam: (TS28, RNA in situ) PMID:10103075
- Cbs: (TS28, immunohistochemistry) PMID:12588964
- Neto2: (TS28, RNA in situ) PMID:15464227
- Sgsm1 (small G protein signaling modulator 1): (TS28, RNA in situ) PMID:17509819
- Chd7: (TS28, RNA in situ) PMID:30277262
- Suz12: (TS28, knock-in reporter) PMID:19535498
- Dtx3l: (TS28, RNA in situ) PMID:18069692
- Lrrc14: (TS28, RNA in situ) PMID:19720120
- Slc1a3 (solute carrier family 1 (glial high affinity glutamate transporter), member 3): (TS28, RNA in situ) PMID:8601800
- Pip5k1c: (TS28, RNA in situ) PMID:15018809
- Camk1: (TS27, RNA in situ) PMID:17056143; (TS26, RNA in situ) PMID:17056143
- Nefl: (TS27, RNA in situ) PMID:7720210
- Tuba8: (TS26, RNA in situ) PMID:19896110; (TS27, RNA in situ) PMID:19896110
- Fmn2: (TS28, RNA in situ) PMID:15053972
- Hcn1: (TS28, immunohistochemistry) PMID:25761792
- Prkar2a: (TS28, RNA in situ) PMID:2619996
- Fbxo41: (TS28, knock-in reporter) PMID:26063905
- Podxl: (TS28, RNA in situ) PMID:15661640; (TS27, RNA in situ) PMID:15661640
- Wiz: (TS28, RNA in situ) PMID:9795207
- Lrp10: (TS28, RNA in situ) PMID:11123907
- Tmlhe: (TS28, RNA in situ) PMID:17408883
- Arf3: (TS28, immunohistochemistry) PMID:38227057
- Gprin1: (TS28, immunohistochemistry) PMID:18729205; (TS28, RNA in situ) PMID:18729205
- Foxo3: (TS28, RNA in situ) PMID:16326148
- Ulk4 (unc-51-like kinase 4): (TS28, immunohistochemistry) PMID:24284070
- Epha4: (TS27, immunohistochemistry) PMID:14516691; (TS28, immunohistochemistry) PMID:14516691
- Flt3: (TS28, RNA in situ) PMID:7917833
- Arf2: (TS28, immunohistochemistry) PMID:38227057
- Cln5: (TS27, immunohistochemistry) PMID:25303899
- Ptpru: (TS28, RNA in situ) PMID:9510027
- Cyfip2: (TS28, immunohistochemistry) PMID:31853374
- Adcy5: (TS28, RNA in situ) PMID:16615126
- Tenm4: (TS27, RNA in situ) PMID:38713721; (TS28, RNA in situ) PMID:12915301
- Lrrk2: (TS27, RNA in situ) PMID:20403420
- Bhlhe22: (TS27, RNA in situ) PMID:12175497
- B3galt1 (UDP-Gal:betaGlcNAc beta 1,3-galactosyltransferase, polypeptide 1): (TS28, RNA in situ) PMID:12633872
- Adcy1: (TS28, RNA in situ) PMID:15844169; (TS28, RNA in situ) PMID:16615126
- Neo1: (TS28, RNA in situ) PMID:23457482
- Nexmif: (TS28, RNA in situ) PMID:22531377
- Cln3: (TS27, immunohistochemistry) PMID:25303899
- Prkar1b: (TS28, RNA in situ) PMID:2619996
- Slc29a4: (TS28, immunohistochemistry) PMID:17408864; (TS28, RNA in situ) PMID:17408864
- Il17b: (TS28, RNA in situ) PMID:11738356
- Rack1: (TS28, immunohistochemistry) PMID:16414032
- Six3: (TS27, RNA in situ) PMID:15973738; (TS28, RNA in situ) PMID:15973738
- Clcn3 (chloride channel, voltage-sensitive 3): (TS28, RNA in situ) PMID:7665160
- Unc5a: (TS28, RNA in situ) PMID:23457482
- Kcnip3: (TS28, RNA in situ) PMID:16112838
- Jph3: (TS28, RNA in situ) PMID:14559359
- Igdcc3: (TS28, knock-in reporter) PMID:11486040
- Tenm3: (TS27, RNA in situ) PMID:38713721; (TS28, RNA in situ) PMID:12915301
- Amigo2: (TS28, RNA in situ) PMID:31787886
- Chd8: (TS28, RNA in situ) PMID:30277262
- Tpp1: (TS27, immunohistochemistry) PMID:25303899
- Ly6h: (TS28, RNA in situ) PMID:16236524
- Plp1: (TS28, immunohistochemistry) PMID:10493736
- Asic2: (TS28, RNA in situ) PMID:9037075
- Pip4k2a: (TS28, RNA in situ) PMID:15018809
- Plxna1: (TS28, RNA in situ) PMID:11241833; (TS27, RNA in situ) PMID:11241833
- Pip5k1b: (TS28, RNA in situ) PMID:15018809
- Tafa1: (TS28, knock-in reporter) PMID:32123192
- Neto1: (TS28, RNA in situ) PMID:15464227; (TS26, RNA in situ) PMID:15464227
- Pnck: (TS28, RNA in situ) PMID:10673339; (TS27, RNA in situ) PMID:17056143; 1 more
- Sema4f: (TS28, RNA in situ) PMID:21945643; (TS26, RNA in situ) PMID:21945643; 1 more
- Igfbpl1: (TS26, RNA in situ) PMID:17175204
- Bcl6: (TS28, RNA in situ) PMID:9642131
- Megf9: (TS28, immunohistochemistry) PMID:16981854
- Pcdhb16 (protocadherin beta 16): (TS28, immunohistochemistry) PMID:18279309
- Ern1: (TS28, RNA in situ) PMID:11146108
- Ufd1: (TS28, immunohistochemistry) PMID:14614146
- Dner: (TS28, immunohistochemistry) PMID:11950833
- Kcnq2: (TS28, RNA in situ) PMID:9666519
- Slc1a2 (solute carrier family 1 (glial high affinity glutamate transporter), member 2): (TS28, RNA in situ) PMID:8601800; (TS27, RNA in situ) PMID:8601800
- B4galt5: (TS28, RNA in situ) PMID:11145975
- Rtn4rl2: (TS28, RNA in situ) PMID:14664809
- Lingo1: (TS27, immunohistochemistry) PMID:18186492; (TS28, immunohistochemistry) PMID:18186492
- Bcl11a: (TS28, RNA in situ) PMID:15465497; (TS26, RNA in situ) PMID:15465497

Further genes annotated to more specific terms (32):
Ank3, Aplp1, Arhgap15, Cd164, Coro1c, Crybb2, Ctnnb1, Dab1, Dixdc1, Eml4, Fam3c, Fzd9, Gjc2, Lrrtm1, Lrrtm2, Mapk8ip3, Mef2a, Mef2d, Mpp4, Nfia, Nwd1, Pantr1, Pde11a, Pou2f2, Ppt1,
Prmt8, Slc32a1, Tcf12, Tnfrsf17, Tnfsf13, Trerf1, Trim2

Structure: hippocampus CA2
Identifier: EMAPA:32769
Parent terms: part of hippocampus region
Child terms with annotated genes: CA2 pyramidal cell layer (60)
